Organism: Mus musculus
Source: Mouse Genome Informatics, Mammalian Phenotype annotations of single-gene genotypes

Genes whose perturbation gives this phenotype (1):
- Sec23b (SEC23 homolog B, COPII coat complex component): Sec23b<Gt(AD0407)Wtsi>/Sec23b<Gt(AD0407)Wtsi> PMID:22745161; Sec23b<tm1a(EUCOMM)Wtsi>/Sec23b<tm1a(EUCOMM)Wtsi> PMID:22745161; Sec23b<tm1b(EUCOMM)Wtsi>/Sec23b<tm1b(EUCOMM)Wtsi> PMID:22745161

Phenotype: pancreas degeneration
a retrogressive impairment of function or destruction of the organ that secretes pancreatic juice into the duodenum and secretes glucagon and insulin into the bloodstream
Identifier: MP:0013584
Parent terms: is a abnormal pancreas morphology
